# STK35 (serine/threonine kinase 35)

Organism: Homo sapiens
Source: KEA3, ARCHS4.coexp library
Content: genes co-expressed with the kinase across public RNA-seq samples

Co-expressed genes (300):
CAD, PCNX3, SRRT, SLC7A1, SREBF2, SRSF1, BCL9L, FBXL19, PCDH1, EIF3C, CLUH, KPNB1, KCNV2, TRIM28, SP1, TAF4, HASPIN, EEF2, NRL, CHAF1A, RCVRN, ACTN4, ATF4, FOXM1, DAB2IP,
LMNB2, IMPG1, TTLL12, SND1, SEPHS1, ADAR, LARP1, RHO, HCFC1, ILF3, USP19, LAMA5, NCAPD2, SRRM2, SEPTIN9, HDGF, STRN4, SCAF1, CDCA5, HNRNPL, GATAD2A, RAI1, STIP1, USP5, TRRAP,
SNRNP70, PIP5K1A, ROM1, FAM168B, MTA1, POM121, ZNF664, ZC3H7B, TMEM63B, MAZ, NUP153, PRRC2A, SLC39A7, GCN1, SKI, RNF44, NCOR2, PRPF8, USP7, ARMC7, POLR2A, IGF2BP1, LMNB1, UBAP2L, BAZ2A,
FBRS, SETD1A, SCRIB, NUP188, PES1, CENPB, MAML1, MYBBP1A, ABL1, KMT2B, TNPO2, UBR4, PKM, HNRNPUL1, ATXN2L, AP3D1, TKT, E2F1, GPR107, KDM3B, TMEM184B, PRR12, ARF3, EP300, HNRNPU,
HIRA, GLYR1, CDC25A, ZNF646, ARR3, SLC4A2, LRRC59, NHSL3, UPF1, ATXN1L, VARS1, POLR1A, ARHGEF11, PELP1, DCAF15, SMPD4, DYNLL2, PGAP6, GNB1, HDLBP, UBFD1, NELFB, SF1, ITPR3, BLTP2,
WDR5, ANKRD52, TCF20, REPIN1, MDN1, ANP32A, NSD1, INPPL1, TAOK2, SRF, ZNF598, ICMT, SACK1H, JPT2, CAPN15, SEC16A, CDK12, MLEC, AP2A1, YBX1, CPSF7, FUS, ISY1-RAB43, PRRC2B, CBX2,
CNOT1, MTOR, MDC1, SLC1A5, DDB1, SLC6A6, NACC1, SBF1, ERF, TJP2, FRAS1, CHERP, PTPRU, DNAJC5, BRD2, NUP205, EIF4G1, PHRF1, MARK2, ZNF512B, MLLT1, UBA1, HUWE1, PPRC1, TICRR,
GTF3C4, TCF3, CDC42BPB, RRBP1, SFPQ, CABIN1, CHD8, GTF3C1, NOP9, MTA2, LASP1, PSMD3, HMGA1, PPP6R1, IPO5, ACIN1, SUPT6H, PCBP2, HYOU1, KIFC1, INTS1, SMARCD2, SZRD1, INCENP, HNRNPAB,
NEURL4, SRCAP, BRPF3, PATL1, DDX54, ESRP1, ZDHHC5, RAB35, BAG6, KHSRP, TRIM71, GUCA1A, ZNF865, SSRP1, EPHB4, TAF15, HIC2, KMT2D, DIDO1, PLAGL2, EIF3B, PRKCSH, PLCB3, AKT1, PDE6G,
SH3BP5L, DDX42, RANGAP1, RAVER1, DAG1, RAD23B, PBX2, SLC4A11, OPN1LW, SMG7, CSNK1G2, UBQLN4, SMCR8, SF3B3, ACLY, CHD4, RCC2, KDM5C, DAZAP1, U2AF2, IPO7, MOGS, AKAP1, PHF13, TEAD2,
KLF16, FBRSL1, ATXN7L3, LSM14B, NFE2L1, ATP1A1, NUFIP2, GANAB, HNRNPUL2-BSCL2, SMARCD1, GNAT1, RBM15B, UBTF, MINK1, HNRNPUL2, QSOX2, ACACA, LRP5, PTPN23, GSK3A, HSPD1, CPSF1, PTPA, DVL3, PLCG1,
TRAF7, CARM1, SMG5, ATN1, MYBL2, PTPRF, SF3A1, CNOT12, CNOT3, B4GALT5, SYMPK, FKBP4, TM9SF4, ZBTB12, CCAR2, ARHGAP35, ARFGAP1, PRKDC, PODXL, NSD2, AHCY, BTBD2, REXO1, IPO4, GUCA1B
